dystroglycan
Homo sapiens, Harmonizome dataset GeneRIF Biological Term Annotations

Set type: biological term
Association: gene-biological term associations from literature-supported statements describing functions of genes
Measurement: association by literature curation

Genes (19):
AGR2 AGR3 APEH CDH1 CLASP1 CLASP2 CRPPA CYLD DAG1 LAMA1 LARGE1 LYPD3 MAP2K2 MLC1 MST1 MUSK POMK SGCA USP4
